PFOCR Pathway Figure Associations 2023
Organism: Homo sapiens
Source: Harmonizome

MTIF2, NRF1, PGC, SP1, TFAM (PMC2744640__F4; Regulation of Mitochondrial Respiratory Chain Biogenesis by Estrogens/Estrogen Receptors and Physiological, Pathological and Pharmacological Implications (Pathway Figure Optical Character Recognition, ))
CDS1, CHP1, SI, WEE1 (PMC1134985__F3; Exploring the functions of RNA interference pathway proteins: some functions are more RISCy than others? (Pathway Figure Optical Character Recognition, ))
CP, FAS, LIPA, MAL (PMC2043401__F1; Schematic outline of fatty acid synthesis in apicomplexans (Pathway Figure Optical Character Recognition, ))
BCL10, BCR, MALT1, TRAF6 (PMC2926749__F4; Proposed model for MALT1 function in NFKB activation (Pathway Figure Optical Character Recognition, ))
MTOR, PTEN, STAT3 (PMC2042178__F2; PTEN/PI3K/mTOR/STAT3 signaling involved in breast cancer stem-like cell survival and proliferation (Pathway Figure Optical Character Recognition, ))
EIF4E, EPO, MTOR, VHL (PMC3096079__F1; mTOR regulation pathway involved in hypoxia (Pathway Figure Optical Character Recognition, ))
FES, FOS, JUN, TGFB1 (PMC2575163__F8; Signaling pathway for proceeding from FosB toward thrombospondin 1/TGFB1 (Pathway Figure Optical Character Recognition, ))
GDF15, HFE, STAT3, TF, TFR2 (PMC3033158__F3; Signal pathways in systemic regulation of hepcidin (Pathway Figure Optical Character Recognition, ))
GSTM1, KEAP1, MAF, SFN (PMC2811646__F3; Molecular targets in Nrf2/phase II enzymes pathway modulated by PEITC and SFN (Pathway Figure Optical Character Recognition, ))
CXCR4, ICAM1, MMP9, TNF, VCAM1, XIAP (PMC3153165__F1; Roles of the NFKB-mediated inflammatory pathway in cellular transformation and in cancer cell survival, proliferation, invasion, angiogenesis, and metastasis (Pathway Figure Optical Character Recognition, ))
CDC42, EPHA5, PI3 (PMC2930854__F10; Ephrin-A5 and EphA5 Interaction Induces Synaptogenesis during Early Hippocampal Development (Pathway Figure Optical Character Recognition, ))
EGFR, LRP5, LRP6, NKD2, TGFA (PMC2944186__F1; Convergence between Wnt and EGFR pathways (Pathway Figure Optical Character Recognition, ))
AGRP, ARC, MC4R, NPY, POMC (PMC2670022__F1; Pharmacological targeting of the serotonergic system for the treatment of obesity (Pathway Figure Optical Character Recognition, ))
BAX, DIABLO, FADD (PMC2776288__F1; Apoptosis pathways in mammalian cells (Pathway Figure Optical Character Recognition, ))
RGL1, RGL2, RGL3 (PMC3193469__F5; GA signaling pathway in rice and Arabidopsis (Pathway Figure Optical Character Recognition, ))
IRS1, PDK1, RAF1, RHEB, TSC1, TSC2 (PMC2518073__F8; Inhibition of mTORC1 leads to MAPK pathway activation through a PI3K-dependent feedback loop in human cancer (Pathway Figure Optical Character Recognition, ))
GATA4, PAX1, SHH (PMC316396__F7; Axial and appendicular cartilage (Pathway Figure Optical Character Recognition, ))
GLI2, PTCH1, SHH, SMO, SUFU, ULK3 (PMC2943318__F7; Ulk3 function in Shh signaling pathway (Pathway Figure Optical Character Recognition, ))
CD40, LTBR, RELA, RELB, TNF (PMC2597184__F2; Nuclear Factor-kappa B Signaling in Skeletal Muscle Atrophy (Pathway Figure Optical Character Recognition, ))
DAP, FADD, TAB2 (PMC2819219__F7; Caspase Mediated Cleavage, IAP Binding and Ubiquitination: Linking Three Mechanisms Crucial for Drosophila NFKB Signaling (Pathway Figure Optical Character Recognition, ))
LPCAT2, MYD88, TLR4 (PMC2943291__F6; Proposed scheme of the molecular mechanism underlying LPCAT2 activation (Pathway Figure Optical Character Recognition, ))
AR, BAX, FADD (PMC2683584__F1; Control of Cell Number in the Sexually Dimorphic Brain and Spinal Cord (Pathway Figure Optical Character Recognition, ))
SOCS3, STAT3, TYR (PMC1838942__F1; gp130 receptor ligands as potential therapeutic targets for obesity (Pathway Figure Optical Character Recognition, ))
FGFR3, IGF1, IGF1R, MST1, PTEN (PMC3197200__F2; Intracellular signaling pathways regulating growth (Pathway Figure Optical Character Recognition, ))
CIT, MAL, VASP, VCL (PMC3148577__F1; Metabolic networks of Corynebacterim glutamicum (a) and Brassica napus (b) corresponding to the experimental fluxes measured by [,]and []respectively (Pathway Figure Optical Character Recognition, ))
EGFR, IFNG, RHO, STAT3, TGFA (PMC3246422__F10; PP-associated modulation of inflammatory chemokine production and repair-related processes in keratinocytes through EGFR system (Pathway Figure Optical Character Recognition, ))
CYP27A1, CYP7A1, HSD3B7 (PMC2886068__F2; Bile salt synthetic pathways (Pathway Figure Optical Character Recognition, ))
MMP2, MMP9, TIMP1, TIMP2, TIMP3 (PMC3179949__F6; A schematic representation showing 17Beta-estradiol inhibition of uPA and MMP-9 expression, and cell motility via suppression of JNK1/2 pathway in human LoVo colon cancer cells (Pathway Figure Optical Character Recognition, ))
MPI, RAP1GAP, STAT3 (PMC2853417__F4; Differentially expressed genes in the cAMP signaling pathway (Pathway Figure Optical Character Recognition, ))
ADIPOR1, ADIPOR2, TNF (PMC3159112__F5; Ad signaling in endothelial cells (Pathway Figure Optical Character Recognition, ))
